Gene list: cpc
Species: Homo sapiens
Database: Harmonizome dataset GeneRIF Biological Term Annotations
Description: A eukaryotically conserved protein complex that localizes to kinetochores in early mitosis, the spindle mid-zone in anaphase B and to the telophase midbody. It has been proposed that the passenger complex coordinates various events based on its location to different structures during the course of mitosis. Complex members include the BIR-domain-containing protein Survivin, Aurora kinase, INCENP and Borealin. (Gene Ontology, GO_0032133)
Set type: biological term
Association: gene-biological term associations from literature-supported statements describing functions of genes
Measurement: association by literature curation

Genes (14):
XPO1 HASPIN SGO1 CBX5 AURKB PLAU INCENP PLCE1 ALB CDK1 BIRC5 KIF20A CDCA8 TP53
